Relations of Homo sapiens NEK8 in curated interaction databases, through Pathway Commons

NEK8 interacts with ABL1 (IntAct) [PMID 17474147]; ACVR1 (BIND/HPRD) [PMID 15761153]; ADAMTSL4 (IntAct/BioGRID) [PMID 32296183]; AIP (IntAct/BioGRID) [PMID 26638075]; ANKS3 (IntAct/BioGRID) [PMID 27173435, 33961781]; ANKS6 (IntAct/BioGRID) [PMID 26638075, 27173435, 32707033]; ATF2 (BIND) [PMID 15546613]; ATP5MF (IntAct/BioGRID) [PMID 32707033]; ATXN1 (IntAct) [PMID 32814053]; BCL6 (BIND) [PMID 15531890, 15577913]; CA2 (IntAct/BioGRID) [PMID 32707033]; CACYBP (IntAct/BioGRID) [PMID 26638075, 32707033]; CAPG (IntAct/BioGRID) [PMID 32707033]; CDC37 (IntAct/BioGRID) [PMID 26638075]; CDKAL1 (IntAct/BioGRID) [PMID 26638075]; CTNNB1 (BIND) [PMID 15304487]; DNAJC7 (IntAct/BioGRID) [PMID 32707033]; DSP (IntAct/BioGRID) [PMID 32707033]; E2F1 (BIND) [PMID 10766737, 11799066, 11799067]; E2F2 (BIND) [PMID 10766737]; E2F3 (BIND) [PMID 10766737]; E2F4 (BIND) [PMID 10766737, 11799066, 11799067, 15525513, 15782160]; EGFR (BioGRID) [PMID 28065597]; ESR1 (BIND) [PMID 15304487]; ETS2 (BIND) [PMID 12637547].
NEK8 interacts with FKBP4 (IntAct/BioGRID) [PMID 26638075]; FYN (IntAct) [PMID 17474147]; GRB2 (IntAct) [PMID 17474147]; HSP90AA1 (IntAct/BioGRID) [PMID 22939624, 32707033]; HSP90AB1 (IntAct/BioGRID) [PMID 22939624, 32707033]; HSP90AB4P (IntAct/BioGRID) [PMID 32707033]; HSPA1A (IntAct/BioGRID) [PMID 26638075]; HSPA1B (BioGRID) [PMID 26638075]; HSPA1L (IntAct/BioGRID) [PMID 26638075]; HSPA6 (IntAct/BioGRID) [PMID 26638075]; HSPA7 (BioGRID) [PMID 26638075]; HSPB1 (IntAct/BioGRID) [PMID 32707033]; HTT (IntAct) [PMID 32814053]; IDE (IntAct/BioGRID) [PMID 32707033]; JUN (BIND) [PMID 15546613]; KRTAP13-2 (IntAct/BioGRID) [PMID 32296183]; LGALS7 (IntAct) [PMID 32707033]; LGALS7B (IntAct) [PMID 32707033]; MBD2 (BIND) [PMID 14633992]; MMS19 (IntAct/BioGRID) [PMID 32707033]; MOB4 (IntAct/BioGRID) [PMID 26638075]; MTR (IntAct/BioGRID) [PMID 26638075, 32707033]; NCK1 (IntAct) [PMID 17474147]; NCOA3 (BIND) [PMID 15788656]; NCOR1 (BIND) [PMID 15531890, 15788656].
NEK8 interacts with NCOR2 (BIND) [PMID 15531890]; NDUFA9 (IntAct/BioGRID) [PMID 32707033]; NEK7 (IntAct/BioGRID) [PMID 27173435, 32707033]; NEK9 (BioGRID) [PMID 11864968]; NUDC (IntAct/BioGRID) [PMID 26638075]; NUDCD2 (IntAct/BioGRID) [PMID 25036637, 26638075, 32707033]; NUDCD3 (IntAct/BioGRID) [PMID 26638075]; OXER1 (IntAct/BioGRID) [PMID 32296183]; PIH1D1 (IntAct/BioGRID) [PMID 26638075]; POF1B (IntAct/BioGRID) [PMID 32707033]; PTGES3 (IntAct/BioGRID) [PMID 32707033]; RBL2 (BIND) [PMID 10766737, 15525513, 15861133]; RGS20 (IntAct/BioGRID) [PMID 32296183]; RPAP3 (IntAct/BioGRID) [PMID 26638075]; S100A11 (IntAct/BioGRID) [PMID 32707033]; SERPINB3 (IntAct/BioGRID) [PMID 32707033]; SERPINB4 (IntAct/BioGRID) [PMID 32707033]; SFN (IntAct/BioGRID) [PMID 32707033]; SLC25A1 (IntAct/BioGRID) [PMID 32707033]; SLC25A10 (IntAct/BioGRID) [PMID 32707033]; SLC25A13 (IntAct/BioGRID) [PMID 32707033]; SRC (BIND) [PMID 15788656]; SSR1 (IntAct/BioGRID) [PMID 32707033]; STIP1 (IntAct/BioGRID) [PMID 26638075]; STUB1 (IntAct/BioGRID) [PMID 32707033].
NEK8 interacts with SUGT1 (IntAct/BioGRID) [PMID 26638075]; TAF1 (BIND) [PMID 15988478]; TCF4 (IntAct/BioGRID) [PMID 25416956]; TGFBR1 (BIND/HPRD) [PMID 15761153]; TGM5 (IntAct/BioGRID) [PMID 32707033]; TOP3B (BioGRID) [PMID 35748872]; TRIM42 (IntAct/BioGRID) [PMID 32296183]; TRIM69 (IntAct/BioGRID) [PMID 25416956, 32296183]; TTC1 (IntAct/BioGRID) [PMID 26638075]; TTC4 (IntAct/BioGRID) [PMID 26638075]; TUBA1A (IntAct/BioGRID) [PMID 26638075]; UBC (BioGRID) [PMID 23314748]; UNC45A (IntAct/BioGRID) [PMID 26638075]; UXT (IntAct/BioGRID) [PMID 26638075]; VHL (BioGRID) [PMID 30333866]; YME1L1 (IntAct/BioGRID) [PMID 32707033].
NEK8 is in a complex with ANKS6 (CORUM) [PMID 23793029]; INVS (CORUM) [PMID 23793029]; NPHP3 (CORUM) [PMID 23793029]; WWTR1 (CORUM) [PMID 23026745].